negative regulation of intracellular signal transduction (GO:1902532)
Caenorhabditis elegans, WormEnrichr library GO Biological Process AutoRIF

Set type: genes linked to the term through PubMed papers that mention both

Genes (36):
agef-1 arf-1 ckk-1 cmk-1 crh-1 daf-16 eat-4 F46C5.9 glr-1 hcf-1 hsp-4 hsp-6 itr-1 let-23 let-60 lig-4 lin-12 lin-15A lin-15B lin-3 lin-45 ocr-2 osm-9 pkc-1 rbg-3
rsa-2 sax-1 sel-1 sel-12 sem-5 skn-1 sli-1 spr-1 spr-5 tpa-1 unc-101
